Organism: Schizosaccharomyces pombe
Source: Gene Ontology annotations
Aspect: molecular function
Evidence codes: IDA direct assay

Genes annotated directly (2):
- aps1 (diadenosine 5',5'''-p1,p6-hexaphosphate hydrolase Aps1): enables, IDA PMID:38940614
- siw14 (inositol pyrophosphatase Siw14): enables, IDA PMID:37772819

GO term: inositol-1,5-bisdiphosphate-2,3,4,6-tetrakisphosphate 5-diphosphatase activity
Catalysis of the reaction: 1,5-bisdiphospho-1D-myo-inositol 2,3,4,6-tetrakisphosphate + H2O = 1-diphospho-1D-myo-inositol 2,3,4,5,6-pentakisphosphate + phosphate + H+.
Identifier: GO:0052847
Parent terms: is a inositol bisdiphosphate tetrakisphosphate diphosphatase activity
